Organism: Bos taurus
Source: Gene Ontology annotations
Aspect: biological process
Evidence codes: IBA biological aspect of ancestor; IEA electronic annotation; ISS sequence or structural similarity

Genes annotated directly (5):
- CNTF (ciliary neurotrophic factor): involved in, IEA; IBA
- FOXB1 (forkhead box B1): involved in, ISS; IEA
- PLA2G3 (phospholipase A2 group III): involved in, IEA; ISS
- PPT1 (palmitoyl-protein thioesterase 1): involved in, IEA; ISS; ISS PMID:8895569
- RETREG1 (reticulophagy regulator 1): involved in, ISS; IBA

Genes annotated directly: involved in, IEA (32):
- UNC5B (unc-5 netrin receptor B)
- IL27 (interleukin 27)
- FZD9 (frizzled class receptor 9)
- IL27RA (interleukin 27 receptor subunit alpha)
- GDNF (glial cell derived neurotrophic factor)
- SEMA3E (semaphorin 3E)
- TMBIM4 (transmembrane BAX inhibitor motif containing 4)
- PRKCI (protein kinase C iota)
- NTRK1 (neurotrophic receptor tyrosine kinase 1)
- KIF14 (kinesin family member 14)
- EN2 (engrailed homeobox 2)
- IL6ST (interleukin 6 cytokine family signal transducer)
- GRN (granulin precursor)
- VSTM2L (V-set and transmembrane domain containing 2 like)
- KDR (kinase insert domain receptor)
- CCL2 (chemokine (C-C motif) ligand 2)
- SIX1 (SIX homeobox 1)
- CRLF1 (cytokine receptor like factor 1)
- FGF20 (fibroblast growth factor 20)
- POU4F1 (POU class 4 homeobox 1)
- PLXND1 (plexin D1)
- MAG (myelin associated glycoprotein)
- CHL1 (cell adhesion molecule L1 like)
- WFS1 (wolframin ER transmembrane glycoprotein)
- TOX3 (TOX high mobility group box family member 3)
- SLC1A1 (solute carrier family 1 member 1)
- NDNF (neuron derived neurotrophic factor)
- NPPC (natriuretic peptide C)
- PARK7 (Parkinsonism associated deglycase)
- NRBP2 (nuclear receptor binding protein 2)
- EN1 (engrailed homeobox 1)
- SIX4 (SIX homeobox 4)

Genes annotated directly: involved in, ISS (10):
- CITED1 (Cbp/p300 interacting transactivator with Glu/Asp rich carboxy-terminal domain 1)
- PPARGC1A (PPARG coactivator 1 alpha)
- MT3 (metallothionein 3)
- MEF2C (myocyte enhancer factor 2C)
- F2R (coagulation factor II thrombin receptor)
- SOD1 (superoxide dismutase 1)
- STAT3 (signal transducer and activator of transcription 3)
- RASA1 (RAS p21 protein activator 1)
- PRKCG (protein kinase C gamma)
- NEFL (neurofilament light chain)

Genes annotated directly: involved in, IBA (7):
FAIM2 GRINA NTF3 BDNF AGAP2 NTF4 NGF

Further genes annotated to more specific terms (8):
AKT1, HIF1A, IL10, PRKN, PYCR1, VPS54, WNT1, ZPR1

GO term: negative regulation of neuron apoptotic process
Any process that stops, prevents, or reduces the frequency, rate or extent of cell death by apoptotic process in neurons.
Identifier: GO:0043524
Synonyms: down regulation of neuron apoptosis; down-regulation of neuron apoptosis; downregulation of neuron apoptosis; negative regulation of programmed cell death, neurons
Parent terms: is a negative regulation of apoptotic process; is a regulation of neuron apoptotic process
Regulates: negatively regulates neuron apoptotic process
Child terms with annotated genes: negative regulation of oxidative stress-induced neuron intrinsic apoptotic signaling pathway (7); negative regulation of motor neuron apoptotic process (3)
